# OTX1 (orthodenticle homeobox 1)

Organism: Homo sapiens
Source: ChEA3 tissue library, urinary
Content: genes co-expressed with the factor in samples of this tissue

Co-expressed genes (300):
MCIDAS IRAK1 CAMK2N2 PLK1 MYBL2 INCENP ZNF296 NCLN CDCA8 EIF4G1 TTLL12 TPX2 TSSK6 SIGMAR1 MTFR2 SMPD4 ELK1 UBQLN4 PSMD3 PPP6R1 RANGAP1 REEP4 CDC20 HROB TACC3
KIFC1 SACK1D ALG3 TFDP1 NCDN TCF19 TMEM250 CENPA NDOR1 RAD54L DCLRE1B AURKA DNMT1 FOXM1 PAQR4 RUMY1 FBXL6 VARS1 CANT1 KIF2C RAVER1 NUP188 KLF16 XPO6 GTSE1
RACGAP1 LMNB2 PPAN DPP9 BRME1 RP11-321N4.5 HDGF PRR7 RHOQP1 TUBG1 ADISSP KMT5A ATAD3A QSOX2 NUP62 RUMY3 GMEB2 MRGBP PRICKLE3 RUMY2 HJURP CDKN2A UBE2S LRRC59 TMEM201
GEMIN8P4 SLC1A5 ZWINT ASF1B AKT1S1 CDCA5 TMEM185B MAP6D1 NCAPD2 CDCA4 ZNF777 KHSRP TRAF2 POC1A HNRNPUL1 IQGAP3 BYSL CHAF1A PPRC1 C9orf40 TOB2P1 NKX3-2 SAP130 SAPCD2 NACC1
ADCY3 RUVBL2 ZNF668 PRCC RAET1K B4GALT2 BOP1 TCOF1 RRS1 CENPO SH3GL1 PKMYT1 EPOP TROAP PYGL FOXD4L1 KCTD5 DDX31 CDKN2C NOP2 SLC7A1 AC004951.5 NSUN5 THOP1 SAC3D1
PUSL1 PRR11 PSMB2 YTHDF1 CAD WDR5 TUBB4B SETD1A HOXC13 RELL2 MICALL1 STIL TP73 MAP7D1 CDT1 DNAAF5 FOXG1 PPM1G YBX1 ZNF367 WNT10B SRP9P1 CIZ1 ENTREP3 FASN
FTSJ1 CCDC137 LHX2 PSRC1 CDKN3 RAD23B DPH2 RRM2 BORA NCKIPSD SNAPC4 NCAPH UBE2C GRK6 RCC1 IPO4 TRIP13 DDX27 FARSA AGAP3 RAD23A ZBTB2 BORCS8-MEF2B RECQL4 NOLC1
DOLPP1 TPI1P2 TK1 RNF126 DDX39A EIF3B RUMY4 POLD1 CEP85 NOC2L ADORA2B CSK CDC45 ANKRD52 KIF4A UBE2O CSTF2 TTLL4 SF3A1 MELK DHX37 KCNQ5 SNX18P7 APEX2 PTBP1
CPOX FAF1 ASIC1 POM121 CCNF H2AX ZDHHC18 RPS6KA4 E2F1 DLX1 ZC3H18 GPRIN1 CEP55 DPY19L2P3 HCFC1 BCL2L12 SMPD2 FKBPL DIAPH1 NOC4L NSUN2 DLK2 TRAIP EIF5A GTF3C5
RAB35 RP5-994D16.12 TCFL5 ARMC6 KIF24 TEDC1 DDX54 TSSK5P IPPK REXO4 AP3D1 MANEAL CHRM4 C19orf73 LRP8 KATNB1 RP11-564D11.3 AC004967.7 SF3B4 SF3A2 HGH1 MCM4 SLC38A12 KIF20A NCAPG2
MTA2 H2BC19P GLE1 SNRNP200 ORC1 EME1 TKT IMPDH1 UHRF1 EFHD2 UBE2T IFRD2 MYBBP1A HNRNPA1P16 NEIL3 ATP5MF-PTCD1 WRNIP1 CDCA3 ANLN MRM1 PRRT4 EFTUD2 RGS19 NCAPD3 TOMM40
ZNF408 SKA3 MRPL37 MYC ZDHHC12 ERCC2 PAX6 TAF5L PA2G4 TFAP2A PRDM13 CTPS1 ULBP3 CKAP2L MED26 PIGT DLX4 STIP1 TAF4 WDR46 RNPEP ESPL1 DAXX ZMYND19 DTL
